Disease: multiple mitochondrial dysfunctions syndrome 6
Species: Drosophila melanogaster
Database: Alliance of Genome Resources disease annotations
Description: A multiple mitochondrial dysfunctions syndrome that is characterized by hypotonia, inability to walk, poor speech, intellectual disability, and motor abnormalities, such as ataxia, dystonia, and spasticity with onset in early childhood and has material basis in autosomal recessive homozygous or compound heterozygous mutation in the PMPCB gene on chromosome 7q22.
Identifier: DOID:0070332
Synonyms: MMDS6; PMPCB-related condition; PMPCB-related mitochondrial disorder
Parent terms: is a autosomal recessive disease; is a multiple mitochondrial dysfunctions syndrome
Evidence codes: IEA electronic annotation

Associated genes (1):
- UQCR-C1 (Ubiquinol-cytochrome c reductase core protein 1): implicated via orthology, IEA based on MAS1 (Sce), PMPCB (Hsa)
